Organism: Homo sapiens
Source: DISEASES (Jensen lab), knowledge channel; confidence from 1 to 5

Genes annotated directly (3):
- FGF23 (fibroblast growth factor 23): confidence 5, MedlinePlus
- GALNT3 (polypeptide N-acetylgalactosaminyltransferase 3): confidence 5, MedlinePlus
- KL (klotho): confidence 5, MedlinePlus

Further genes annotated to more specific terms (14):
- ABCC6 (ATP binding cassette subfamily C member 6)
- ADAR (adenosine deaminase RNA specific)
- ENPP1 (ectonucleotide pyrophosphatase/phosphodiesterase 1)
- IFIH1 (interferon induced with helicase C domain 1)
- LBR (lamin B receptor)
- LSM11 (LSM11, U7 small nuclear RNA associated)
- PIK3R1 (phosphoinositide-3-kinase regulatory subunit 1)
- RNASEH2A (ribonuclease H2 subunit A)
- RNASEH2B (ribonuclease H2 subunit B)
- RNASEH2C (ribonuclease H2 subunit C)
- SAMHD1 (SAM and HD domain containing deoxynucleoside triphosphate triphosphohydrolase 1)
- SLC34A2 (solute carrier family 34 member 2)
- TREX1 (three prime repair exonuclease 1)
- U7

Term: calcinosis
A calcium metabolism disease that is the result of the formation of calcium deposits in any soft tissue.
Identifier: DOID:182
Synonyms: calcinoses; Microcalcification; Microcalcifications; Microcalcinoses; Microcalcinosis; pathologically calcified structure
Parent terms: is a calcium metabolism disease
Child terms with annotated genes: basal ganglia calcification (9); hyperphosphatemic familial tumoral calcinosis (3); Greenberg dysplasia (1); pulmonary alveolar microlithiasis (1); nephrocalcinosis (1); Vascular Calcification (2)
